Organism: Homo sapiens
Source: Human Phenotype Ontology gene annotations

Genes with this phenotype in their diseases (9):
- ACVR2B (activin A receptor type 2B): heterotaxy, visceral, 4, autosomal (OMIM:613751, 1/2)
- CFC1 (cryptic, EGF-CFC family member 1): heterotaxy, visceral, 2, autosomal (OMIM:605376, 1/3)
- CIROZ (ciliated left-right organizer protein containing ZP-N domains): visceral heterotaxy 14 (OMIM:621080, 2/17)
- CWC27 (CWC27 spliceosome associated cyclophilin): metaphyseal chondrodysplasia-retinitis pigmentosa syndrome (OMIM:250410, 1/10)
- LRPPRC (leucine rich pentatricopeptide repeat containing): congenital lactic acidosis, Saguenay-Lac-Saint-Jean type (OMIM:220111, 1/10)
- RNU5B-1 (RNA, U5B small nuclear 1): neurodevelopmental disorder with seizures and joint laxity (OMIM:621302, 1/1)
- TM2D3 (TM2 domain containing 3): neurocardiorenal malformation syndrome (OMIM:621379, 1/4)
- UGGT1 (UDP-glucose glycoprotein glucosyltransferase 1): Congenital disorder of glycosylation, type IICC (OMIM:621381, 1/1)
- ZIC3 (Zic family zinc finger 3): heterotaxy, visceral, 1, X-linked (OMIM:306955, 1/2)

Further genes annotated to more specific terms (8):
CIROP, FADD, KDM6B, MED25, NCAPG2, PRKACB, SLC29A3, SMAD2

Phenotype: Bilateral superior vena cava
The presence of a left and a right superior vena cava.
Identifier: HP:0033379
Synonyms: Bilateral SVC
Parent terms: is a Persistent left superior vena cava
Child terms with annotated genes: Bilateral superior vena cava with no bridging vein (1); Left superior vena cava draining directly to the left atrium (2); Left superior vena cava draining to coronary sinus (6)
